GO term: BMP binding
Species: Xenopus tropicalis
Database: Gene Ontology annotations
Description: Binding to a member of the bone morphogenetic protein (BMP) family.
Identifier: GO:0036122
Synonyms: bone morphogenetic protein binding
Parent terms: is a cytokine binding
Aspect: molecular function
Evidence codes: IBA biological aspect of ancestor; IEA electronic annotation

Genes annotated directly (1):
- bmpr2 (bone morphogenetic protein receptor type II): enables, IEA

Genes annotated directly: enables, IBA (6):
- chrdl1 (chordin-like 1)
- grem1 (gremlin 1, DAN family BMP antagonist)
- chrdl2 (chordin like 2)
- nbl1 (NBL1, DAN family BMP antagonist)
- chrd (chordin, gene 1)
- sostdc1 (sclerostin domain containing 1)
